Gene set: PMC10117376-hmg-2022-ce-00467 R1-Sollis-Supptables ddac311.xlsx-TS5 Epifactors In TBR1 interac-Table S5 Epigenetic Factors Identified In The TBR1 Interactome TBR1
Species: Homo sapiens
Database: Enrichr library Rummagene transcription factors
Study: PMC10117376
Set type: gene sets mined from supplementary tables of open-access papers
Resource: https://rummagene.com/

Genes (53):
ADNP, ARID1A, AURKB, BCOR, BMI1, BPTF, CHD7, CHD9, COMMD3-BMI1, CSNK2A1, CSNK2A3, CTBP1, CUL3, DMAP1, EMSY, EP400, GATAD2B, GTF3C4, HCFC1, KDM1A, LAS1L, MDC1, MEN1, MORF4L1, MSH6,
MTA2, NAT10, NBN, NIPBL, PAXIP1, PELP1, POGZ, RB1, RING1, RNF2, SENP3, SMARCA1, SMARCA2, SPEN, SRCAP, SUPT16H, SUPT6H, TBL1XR1, TP53, TRRAP, YEATS4, YY1, ZBTB33, ZMYM2, ZMYM3,
ZMYND8, ZNF592, ZNF687
